Set: FLI1
Species: Homo sapiens
Database: Harmonizome dataset MotifMap Predicted Transcription Factor Targets
Description: Fli-1 proto-oncogene, ETS transcription factor. This gene encodes a transcription factor containing an ETS DNA-binding domain. The gene can undergo a t(11;22)(q24;q12) translocation with the Ewing sarcoma gene on chromosome 22, which results in a fusion gene that is present in the majority of Ewing sarcoma cases. An acute lymphoblastic leukemia-associated t(4;11)(q21;q23) translocation involving this gene has also been identified. Alternative splicing results in multiple transcript variants. [provided by RefSeq, Aug 2012] (NCBI Entrez Gene Database, 2313)
Set type: transcription factor
Association: target gene-transcription factor associations predicted using known transcription factor binding site motifs
Measurement: association by computational motif search

Genes (169):
IFT81, BTF3, POLR2F, SCYL2, CHRD, ARID3C, MPZL2, HM13, METTL23, TBC1D17, RPL27, NAE1, DHX30, ZNF134, UBE2V2, SIDT1, SEC24A, CXADR, ANKS1A, GMPR2, TTC23L, LRRC8A, CCND2, TMEM198, RUNDC3A,
ING2, HMG20A, BTBD19, LOC100505622, FBXO45, PHOSPHO2-KLHL23, KMT5A, ZMPSTE24, WASHC4, ARL4A, VPREB3, HCCS, MIR212, DGKD, BTAF1, NEDD1, TFG, TBC1D22A, PI4K2A, SNORD42B, LOC642852, NOP53, GDI1, CKS1B, DISP1,
DPCD, DENND4B, MRPL40, AP4E1, AMD1, CEP95, PAFAH1B2, RPRD1B, SSBP1, U2SURP, GGA1, CRB3, UBFD1, SIGIRR, STAMBP, TOMM40, EIF3C, LEMD3, KHNYN, METTL14, TTPAL, CAST, MARK1, INTS3, LAMB2,
DDX50, FCHO1, MFN1, MAP4K2, VPS39, YJU2B, TPI1P2, WDR83, FKBP2, ZSWIM4, RNF185, MAPDA, MARCO, MARCHF6, FTL, ZNRD2, DNAJC24, NOM1, FURIN, ZSCAN21, ZCCHC9, DMTF1, AFTPH, SLC25A46, ENTR1,
TSPAN31, NMNAT1, TIMMDC1, PRDX5, NLE1, TUBGCP4, GLYCTK, SPNS3, PHOSPHO2, MYT1L, E2F5, LYRM7, RPL19, ZDHHC21, GEN1, SEC14L1, HABP2, SOCS7, RNMT, WDR48, SCN2A, MARK3, TMEM125, GZMK, CAMKV,
SND1, HMBS, MIR4530, CAPZA1, GTPBP4, TBP, DDX21, TCF7, LOC100131691, MIR4714, MIR181A2HG, ZNF75A, MIR488, MON2, TIMM10B, CDC37L1, NEURL4, THAP11, PPME1, ZDHHC5, NDOR1, SPOPL, SLC35A4, PLCG1, MANBAL,
CDC45, DNAJA1, NXT2, RIPOR1, COX5B, NDUFB5, NRXN3, CCDC134, CES2, APOM, FERMT3, VPS51, CTTNBP2NL, BMP2K, DAPK1, ARFIP1, PSMA8, NTMT1, ZKSCAN8
